Transcription factor: ZNF449 (zinc finger protein 449)
Species: Homo sapiens
Database: ChEA3 tissue library, innate immunity
Content: genes co-expressed with the factor in samples of this tissue

Co-expressed genes (300):
VPS8, SNX13, SP3, GOLGA1, AGO4, VPS13C, NBPF1, SOS2, SLF2, MTM1, DOCK11, ZEB2, LCORL, TACC1, C2CD5, CEPT1, TRPM7, MGAT4A, SF3B1, MON2, TAF1, ZDHHC2, MYO5A, SETDB2, WDR44,
C9orf72, PHF3, CLOCK, DMXL2, MYCBP2, USP9X, TBC1D14, PPP1R21, CCDC15, PIK3C2A, CEP192, EDEM3, SLC9A6, PEX1, BLTP1, AGGF1, EXOC1, WDFY3, UBR3, PIK3R1, ATL3, ZDHHC20, BMP2K, PARG, PIKFYVE,
RAB11FIP2, ACAP2, ZNF658B, HERC1, GPR79P, VPS13A, DICER1, UBR2, CCPG1, OSBPL1A, ATM, POLI, MTR, CRYBG3, VCPIP1, SNX18, ZYG11B, FCHO2, ADAM9, TBCK, ATP10D, ATP7A, NCOA2, IQGAP1, ZBTB34,
TDRKH, STAM2, VPS54, HPS4, DCP2, FLI1, LNPEP, MAN2A1, TAX1BP1, FAM91A1, ZNF254, SEC23A, DHX29, WASHC4, STRN, PMS1, KIAA0513, RB1, PCYOX1, TRPS1, ZNF484, ADAM10, NPHP3, ARFGEF1, TASOR,
FOXN2, CILK1, PCMTD1, MFAP3, CD46, SLC35A5, RBM12B, AC240274.1, RP11-632K20.7, CCNG1, CHRNG, RNF169, MED23, GIGYF2, PPP4R3B, LONP2, CHST14, APPL2, APPL1, TBC1D31, ZNF280D, SKIC3, ZBTB26, PLEKHA3P1, ZNF518A,
NR2C2, ATG2B, VPS50, ABCD3, WDR7, CAB39, LMBRD2, DPP8, HSD17B4, DNAJC13, HTR7P1, GOPC, WDR11, MYO9A, TSNAX-DISC1, ANKRD27, SNRK, RP11-75A9.3, DNAJB14, INVS, PANK3, EXOC6B, RELCH, HLCS, GLG1,
URI1, DUX4L46, ZBTB44, GNPTAB, HIPK1, NBR1, CPSF2, OPA1, TMEM170B, ITPR2, CRTAP, AC008746.5, FRYL, SPTLC1, SETD7, TRAPPC11, NAIP, RHOT1, CASP8AP2, BIRC6, GGA2, SACM1L, RBL2, GLCE, TCEA1,
HEATR5A, RAB14, RLIM, TMOD3, NKTR, GALC, QSER1, HECTD1, GOLGA8J, DYNC1I2, DMXL1, KIF13A, PBRM1, RIC1, PTAR1, MANEA, MANBA, MARCHF1, STT3B, PIAS3, CNEP1R1, CTDSPL2, ZNF148, NBAS, FBXO10,
ACSS1, LTN1, BNIP2, GOLGA8R, AC159540.14, APH1B, RETSAT, CAPN7, HEATR5B, CCDC14, FAM149B1, CLTC, WWP1, HELZ, SBF2, MLLT10, IQGAP2, IDH1, NR1D2, MS4A4A, SMAD4, CEP350, RP11-210N13.1, USP34, TTC21B,
TAS2R43, GOLGA8N, DZIP1L, FECH, DSC2, IFT74, SPICE1, TTBK2, PIGF, VPS13D, MAN1A2, ITPRID2, MAP3K1, CCDC121, PIK3R4, XPO7, FAR1, IPO8, GLUL, FBXW2, CERT1, PMS2, SHOC2, SPTLC2, GPATCH2L,
RAB3GAP2, NAPEPLD, PDS5A, SETX, PPIP5K2, NUFIP2, PPP3R1, TMF1, RAP2B, HOXA4, SNX14, PAN2, EIF4EBP2, TUBGCP5, TRIM44, RHOQP1, EVI5, ZBTB33, DPY19L1, AGTPBP1, CLEC2A, NIN, TLR4, OFD1P17, CCDC88A,
SRBD1, IGHV3-23, MSH3, SLC25A46, RP11-430H12.2, ARIH1, RP11-225N10.3, TNKS2, TMLHE, MAPK14, ERLIN1, DENND11, ABCC5, ZSCAN26, CR1, CDC40, MAPK1, HOOK3, PDK1, CEP120, ZZEF1, FPR3, AC090958.1, CUL7, ANKFY1
